NKX2-5 (NK2 homeobox 5)
Homo sapiens, ChEA3 tissue library, endocrine glands

Content: genes co-expressed with the factor in samples of this tissue

Co-expressed genes (300):
KRT81 ZIC2 PAX2 LY6K NYX SLC7A5 GBX2 WNT10B MGAT5B ELFN2 IRAK1 SLC17A3 BCO1 CTB-60B18.15 CNN2P1 RP11-381E24.1 HNF1B ZNF488 GALNT14 RHBDL3 B4GALNT1 BTBD16 SKA3 PKN3 FOSL1
MCM4 LMNB2 ZWINT TCF19 MYBL2 RP11-564D11.3 RP11-356M20.1 MYH16 PLEC WWTR1 MKI67 AC125634.1 WNT7B TAS2R2 FOXM1 TFAP2A SAPCD2 CGB8 TFDP1 GPR45 AC013444.1 NCAPD2 COTL1 TM4SF18 ACTL8
LRRN4 NCEH1 PARP1P1 KIF18B ANLN CEP55 NCAPH TACC3 SHCBP1 KIF11 SNX18P7 NOLC1 RAD54B RP5-903E17.2 SERTAD4 TRNP1 LFNG LBR RRAS2 ALPK2 NIBAN1 HAVCR1 ADAMTS3 PHF19 TUBA1C
RP11-805F19.4 DHFR ALX4 UBASH3B CES1P2 KRT85 KIFC1 POP1 TYMS ARSL GNRHR2P1 TM4SF19-DYNLT2B S1PR5 PTDSS1 CIMIP2C SACK1D PAICS ARHGAP11A NUP188 TOR4A CCNA2 TMPO JPT2 BOP1 SLCO1B1
CNIH2 CCT3 RP11-101E3.5 RP11-1166P10.1 CDCA8 HKDC1 RP11-49I11.2 ECT2 AC005077.14 CPNE7 RP13-644M16.5 SMC4 ABCA12 APOBEC3B PKM RRS1 CALB2 RP11-815J4.7 CH17-296N19.1 RP11-49I11.3 UHRF1 ERCC2 PLK1 UCK2 TPX2
CSE1L TUBB ESPL1 INCENP ARL4C FEN1 CAD TIMELESS PABPC1 FANCI S100A16 RACGAP1 HJURP FOXF2 UGT2B7 MSANTD3 CDCA7 KCNMA1 MCM6 KPNB1 NCAPG HGH1 PKHD1 ENO1 WDR5
IGSF23 INTS8 NEK6 EXT1 FLNA CATSPERQ KRT87P RP4-576H24.4 ANKRD33B LOXL2 MTFR2 CDCA5 NECTIN1 LAMB3 RP11-697E2.6 RGS20 GOLGA8UP MTDH OSCAR HDGF KIF4A NPM1 FJX1 OR1F1 B3GALT5
HSP90AA1 GINS1 PSMD2 RP11-318K12.1 SLC7A1 TRPV4 DHX9 AC006026.9 RP11-989E6.13 RP13-644M16.1 METAP1 RAD21 RP13-685P2.7 POLR3G DHFRP1 PSRC1 NUCLEOLIN TMED10P1 SP140 PLK2 RP11-424C20.2 CARM1 RP11-146E13.5 ARMC1 RP11-573D15.1
FLG NUS1P2 KIF23 RP11-671M22.4 TNFRSF11A TAF5L WNT5B IPO4 LRRC20 KIF14 RP11-125H8.1 CHRAC1 DNMT1 C12orf75 MCM2 LMNB1 OR2AG2 MPZL1 BNC1 TEDC2 CHD1L CHST3 DDX21 EPRS1 CBX2
PRR11 CDKN2A PRKDC RPS2P5 ADISSP TOP2A CYP2J2 NBN TGS1 PRKCE ROPN1L ANXA2P3 KIF20A NKX3-2 SLCO1B3 AC114776.1 EIF5A TOMM40 TERF1 DSCC1 TLL2 GAS2L1 HNRNPF VARS1 H2AC3P
AURKA CSPG5 KAAG1 TUBB4B FAM81A CACYBP PLEKHA6 RRM2 TTLL12 GGH DARS2 MYBL1 CDC45 OR1F2P HSPA8 SCRIB MMP17 TSPY5P ANP32B IARS1 RUMY3 IPO9 FIGNL1 AC005363.9 CENPF
EIF3B NSD2 C11orf16 PTPN14 RP11-411B10.8 AC002310.13 PSMD3 C18orf54 KHSRP HNRNPLP1 MCM3 GEMIN8P4 RP11-125O5.2 RAD51AP1 ERLIN1 MTHFD2 RPSAP70 BNIP3P11 LL0XNC01-240C2.1 RUMY4 EHD1 TMEM250 SMTN HPCAL1 TCOF1
